selective tooth agenesis
Homo sapiens, Harmonizome dataset GWASdb SNP-Phenotype Associations

A tooth disease characterized by failure to develop on or more missing teeth. (Human Disease Ontology, DOID_0050591)

Link: http://jjwanglab.org/gwasdb/gwasdb2/gwasdb2/go_trait/HP:0001592
Set type: phenotype
Association: gene-phenotype associations by manual GWAS curation
Measurement: genetic association by data aggregation from genome-wide association and other genetic association studies

Genes (21):
- THSD7B (thrombospondin type 1 domain containing 7B)
- GRIN2B (glutamate ionotropic receptor NMDA type subunit 2B)
- MAP3K9 (mitogen-activated protein kinase kinase kinase 9)
- DLGAP1 (DLG associated protein 1)
- ERBB2 (erb-b2 receptor tyrosine kinase 2)
- LUZP2 (leucine zipper protein 2)
- AK9 (adenylate kinase 9)
- OFCC1 (orofacial cleft 1 candidate 1 (pseudogene))
- SMTNL2 (smoothelin like 2)
- GRIK4 (glutamate ionotropic receptor kainate type subunit 4)
- DTX3L (deltex E3 ubiquitin ligase 3L)
- APOLD1 (apolipoprotein L domain containing 1)
- ZBTB24 (zinc finger and BTB domain containing 24)
- THBS4 (thrombospondin 4)
- SAMSN1 (SAM domain, SH3 domain and nuclear localization signals 1)
- TBC1D10C (TBC1 domain family member 10C)
- DPYD (dihydropyrimidine dehydrogenase)
- P2RX4 (purinergic receptor P2X 4)
- RBFOX1 (RNA binding fox-1 homolog 1)
- FAM162A (family with sequence similarity 162 member A)
- TEAD1 (TEA domain transcription factor 1)
